# ZNF93 (zinc finger protein 93)

Organism: Homo sapiens
Source: ChEA3 tissue library, colon
Content: genes co-expressed with the factor in samples of this tissue

Co-expressed genes (300):
C1orf146, ZNF285, ZNF542P, SLC30A8, NTRK3, RGSL1, RPS5P7, SSX6P, KIR3DX1, ADAM29, VN2R3P, AKR1B15, LRRC2, CRISP1, ZNF234, KCNMB3, ZNF578, FGF13, WHAMMP2, CACNB4, CTD-2554C21.2, OR7A5, TPTE2P2, SLC6A11, OR4K2,
RPS4XP5, ZFP82, GALR1, EPPIN, SCRG1, MAGI2, ANKRD20A3P, GRM6, UNC13C, RP11-400G3.3, PATE4, SNX31, CYP46A1, DYNAP, CFAP221, ZNF626, ZP2, ZNF470, RP11-9J18.1, RP11-589F4.2, ZIK1P1, UNC80, CFAP251, TPH2, GADL1,
ERVW-1, HTRA4, SEL1L2, LINC02898, RP11-465I4.3, INTS4P1, CNTNAP4, PDE11A, AMER3, CCDC169, PLA2G2C, APOL4, ZNF780A, ZNF471, ANKRD20A19P, TRIM49D2, SLITRK5, TOGARAM2, TRAPPC3L, PRUNE1P1, TRIM49, PAICSP7, RP11-368M16.3, NOPCHAP1, SPATA6L,
TMPRSS11B, ZNF480, RP11-77H9.1, CNTN6, RP11-484L7.2, SPTLC3, MRLN, C4orf17, MTCO1P43, CFAP69, TIGD1, SUCLG2P4, AC008072.1, AC097533.1, SSX13P, TCAF2, TECRL, RP11-339F13.2, SLC12A3, ENAM, AC008132.13, MCHR2, RP11-241F15.3, SNTN, RP11-203I2.2,
LDHAL6CP, ASPA, SLC1A6, FBXO15, LCLAT1, PGBD2, PMCHL2, ZC3H11D, ZDHHC15, KIF6, C2orf81, TP63, GPR137C, RP11-126M14.1, GTF2IP11, OR9K1P, CYCTP, EFCAB3, KLRD1, TEX35, BEND6, L3MBTL4, SULT1C5P, CTCFL, RGR,
CCDC144A, OR8B6P, AP002962.1, LDHAL6A, RP1-21P18.1, NEGR1, ARL10, LINGO2, ZNF493, WNK3, A2ML1, CLLU1, PALM2AKAP2, AGBL1, RP11-448N11.2, RP11-510I21.1, ADAM32, ZNF660, ZNF333, DRC3, CDH12, FBXW12, HTN1, RP11-296C13.1, ZNF382,
KYNU, OPRM1, ABCA9, CDH18, TPTE, A4GNT, METTL6, RP11-681L4.2, APELA, CA14, ARHGAP28, KCNA7, DENND2C, PINLYP, SLC4A8, RP11-346I3.2, PLEKHD1, RP4-673D20.3, ANGPT4, KCNV1, EFCAB6, LARP4P, SLC22A25, ATP8B5P, RP11-96K14.1,
PUS7L, RP11-574M7.1, PCDHB16, SLFN12L, AC000367.1, SDAD1P2, RP11-762H8.2, MTND4P11, ZNF486, RP11-429O2.1, FYB2, CEP126, L2HGDH, GRM7, SLC7A14, AP003068.18, WFDC11, CCDC38, CCDC122, RHD, NXNL2, TTC7B, POU5F2, CIROZ, CTD-3105H18.14,
SRGAP2C, RP11-386I23.1, ZNF530, PCDHA4, AIFM1P1, MACROD2, WDR17, TRMT9B, KCNB1, KCNU1, CYP4F8, OR10J3, KRT18P59, ZNF385D, CCDC30, LINC00933, BSND, STK33, RDH16, CFL1P1, PRDM5, TMC2, AF241726.2, CCDC81, MTRFR,
DMC1, RP11-304C16.3, RP11-142L1.3, RP5-1000K24.2, ZNF225, NPFFR1, CDKL5, TACC1P1, RP11-350E12.6, C2orf92, RPL7P46, ZNF559, OR11A1, BEND2, SFT2D3, MPPED2, RIT2, PARP15, OR10AE1P, AC063976.7, TCTN1, CASP14, GTF2IP7, CYLC2, CLN5,
RP13-130D24.1, RP11-175M2.1, CHRM5, RP11-21G15.1, HYDIN, CUBNP1, YWHAQP5, MSANTD2P1, WHAMMP3, ZKSCAN3, RPL21P135, GUCY2F, ZNF37A, CYB5R5, MTND6P9, CDK4P1, UBE2V2P2, ZNF726, KIAA2012, ZMAT4, AL023806.1, SRD5A1, RP11-402K9.1, ZNF37BP, IQCF3,
PKD1L2, ADGB, INTU, ZNF430, TOX4P1, LRRC72, TMEM213, TEDDM2P, ZNF99, RPS3AP53, ZNF445, SLC4A1AP, RP11-432M8.15, KLF8, PPP5D1P, CNR2, EYS, OR9N1P, FRRS1L, CREG2, RP11-153M7.3, CTC-543D15.1, HRH4, AP006285.1, AP006285.2
